establishment of mitochondrion localization, microtubule-mediated
Nakaseomyces glabratus CBS 138, Gene Ontology annotations

The directed movement of the mitochondrion to a specific location, by a process involving microtubules.

Identifier: GO:0034643
Synonyms: establishment of mitochondrion localisation, microtubule-mediated; microtubule-mediated mitochondrion localization; mitochondrial localization, microtubule-mediated
Parent terms: is a microtubule-based movement; is a establishment of mitochondrion localization
Aspect: biological process
Evidence codes: IEA electronic annotation

Genes annotated directly (1):
- CAGL0D05808g: acts upstream of or within, IEA
